microRNA set: RP11-262H14.3
Species: Homo sapiens
Database: miEAA, NPInter mature

microRNAs (1):
hsa-miR-106a-3p
